# forebrain ventricular zone progenitor cell division

Organism: Macaca mulatta
Source: Gene Ontology annotations
Aspect: biological process
Evidence codes: IEA electronic annotation

The mitotic division of a basal progenitor giving rise to two neurons.

Genes annotated directly (1):
- DIXDC1 (DIX domain containing 1): involved in, IEA

Further genes annotated to more specific terms (1):
- DCT (dopachrome tautomerase)

Identifier: GO:0021869
Parent terms: is a cell division; part of cell proliferation in forebrain
Child terms with annotated genes: ventricular zone neuroblast division (1)
